negative regulation of astrocyte activation
Macaca mulatta, Gene Ontology annotations

Any process that decreases the frequency, rate or extent of astrocyte activation.

Identifier: GO:0061889
Parent terms: is a negative regulation of astrocyte differentiation; is a negative regulation of cell activation; is a regulation of astrocyte activation; is a negative regulation of neuroinflammatory response
Regulates: negatively regulates astrocyte activation
Aspect: biological process
Evidence codes: IEA electronic annotation

Genes annotated directly (3):
- LDLR (low density lipoprotein receptor): involved in, IEA
- NR1D1 (nuclear receptor subfamily 1 group D member 1): involved in, IEA
- TREM2 (triggering receptor expressed on myeloid cells 2): involved in, IEA
